Organism: Homo sapiens
Source: Rat Genome Database disease ontology annotations
Evidence codes: IAGP association of genotype and phenotype

Genes annotated directly (2):
- PFKM (phosphofructokinase, muscle): IAGP from ClinVar
- PEX12 (peroxisomal biogenesis factor 12): IAGP from ClinVar; IAGP from OMIM; IAGP from ClinVar PMID:10527683; 8 more

Disease: peroxisome biogenesis disorder 3B
A peroxisome biogenesis disorder that has material basis in homozygous or compound heterozygous mutation in the PEX12 gene on chromosome 17.
Identifier: DOID:0081241
Synonyms: PDB3B; Peroxisomal Biogenesis Disorder 3B; PEROXISOME BIOGENESIS DISORDER TYPE 3B
Parent terms: is a autosomal recessive disease; is a peroxisomal biogenesis disorder
